Lung_Olaussen09_58genes
Homo sapiens, GeneSigDB

Supplementary Table S3 List of the 58 genes from suppl. Table S2 which are modified specifically by the pazopanib/lapatinib combination in all the 5 cell lines studied.  Only fold change values compared to the respective non-treated control are shown (from one replicate only).

Tissue: Lung
Study organism: Human
Platform: Agilent_HumanGenome
Source paper: PMID 19749798, TableS31

Genes (42):
AC027125.1, AC109322.3, ANKHD1-EIF4EBP3, AP1AR, APBB3, BBOF1, BRICD5, BZW1, CDKL5, CHGB, CHMP3, CITED4, CTAGE1, CTAGE4, CTAGE8, EGFR, GORASP2, H1-5, JAK1, LMAN1, LMNB1, MED12, MIA2, OCRL, PCYOX1,
PHLDA1, PIF1, PML, PRDM1, RAB5A, RHOT1, SAFB, SERINC2, SLC16A6, SLC25A21, TP53, TTC7B, UPP1, WDR82, ZC3H13, ZCCHC2, ZNF19
